Set: positive regulation of icosanoid secretion
Species: Homo sapiens
Database: Harmonizome dataset GO Biological Process Annotations
Description: Any process that activates or increases the frequency, rate or extent of the controlled release of an icosanoid from a cell. (Gene Ontology, GO_0032305)
Link: http://amigo.geneontology.org/amigo/term/GO:0032305
Set type: biological process
Association: gene-biological process associations from curated gene annotations
Measurement: association by literature curation

Genes (15):
- CYP4A11 (cytochrome P450 family 4 subfamily A member 11)
- CYP4F2 (cytochrome P450 family 4 subfamily F member 2)
- EDN1 (endothelin 1)
- IL1B (interleukin 1 beta)
- MAP2K6 (mitogen-activated protein kinase kinase 6)
- MAPK9 (mitogen-activated protein kinase 9)
- MIF (macrophage migration inhibitory factor)
- OXT (oxytocin/neurophysin I prepropeptide)
- P2RX4 (purinergic receptor P2X 4)
- P2RX7 (purinergic receptor P2X 7)
- PLA2G10 (phospholipase A2 group X)
- PLA2G6 (phospholipase A2 group VI)
- PLA2R1 (phospholipase A2 receptor 1)
- TNFRSF11A (TNF receptor superfamily member 11a)
- TNFSF11 (TNF superfamily member 11)
